# vesicle trafficking variant

Organism: Caenorhabditis elegans
Source: WormBase phenotype annotations
Further genes annotated only to more specific terms: 791

Animals exhibit variations in vesicle-based directed movement of substances into, out of, or within a cell compared to control.

Genes whose perturbation gives this phenotype (7):
- ptl-1 (Microtubule-associated protein): (allele) WBPaper00038442
- unc-104 (Kinesin-like protein unc-104): (allele) WB:WBVar00143874
- W03C9.5 (PTK2): (RNAi) WBPaper00037907
- cuti-1 (Protein cuti-1): (RNAi) WBPaper00033062
- rab-5 (small monomeric GTPase): (RNAi) WBPaper00037907
- rilp-1 (RILP-like protein 1): (RNAi) WBPaper00037907
- rab-7 (Ras-related protein Rab-7a): (RNAi) WBPaper00037907

Identifier: WBPhenotype:0001752
Parent terms: is a cell physiology phenotype
Child terms with annotated genes: exocytosis variant (10); endocytic transport variant (788)
